Organism: Mus musculus
Source: miEAA, miRWalk GO mature

microRNAs (2):
mmu-miR-17-5p, mmu-miR-19b-3p

microRNA set: GO0006370 7 methylguanosine mrna capping
